# saccharopine dehydrogenase (NAD+, L-lysine-forming) activity (GO:0004754)

Organism: Homo sapiens
Source: miEAA, GO Annotations indirect mature

microRNAs (2):
- hsa-miR-591
- hsa-miR-653-5p
